Organism: Homo sapiens
Source: Harmonizome dataset GO Biological Process Annotations 2023
Set type: biological process
Association: gene-biological process associations from curated gene annotations
Measurement: association by literature curation

Genes (86):
A1CF, AGO3, AGO4, AKAP8L, ALKBH5, ANG, APOBEC1, ATXN2L, CELF1, CNOT10, CPSF3, CPSF6, CSTF3, DCP2, DDX5, DHX15, DIS3L2, DXO, EREG, ERN1, FASTKD4, FBXO11, GEMIN2, H2AB1, H2AB3,
HIPK3, HNRNPA0, HNRNPA2B1, HNRNPAB, HNRNPR, HSF1, HSPA1A, HSPA1B, KIN, LSM2, LSM3, LSM5, LSM6, MBLAC1, METTL16, METTL3, NANOS2, NCBP1, NCBP2, NUDT12, NUDT16, NUDT16L1, NUDT21, PABPC3, PCBP2,
PCBP3, PCF11, PNPT1, PPARGC1A, PRKACA, PRPF18, PRPF3, PRPF8, RIDA, RNH1, SCAF11, SF3A1, SF3A2, SF3A3, SF3B2, SF3B4, SFPQ, SLFN14, SND1, SON, SRRM4, SRSF1, SRSF2, SRSF4, SRSF5,
SRSF7, SRSF9, SSB, TCERG1, TP53, U2AF1, U2AF2, USP39, YTHDF2, ZFP36, ZFP36L2

Set: mRNA metabolic process
The chemical reactions and pathways involving mRNA, messenger RNA, which is responsible for carrying the coded genetic 'message', transcribed from DNA, to sites of protein assembly at the ribosomes. (Gene Ontology, GO_0016071)
Link: http://amigo.geneontology.org/amigo/term/GO_0016071
